Organism: Homo sapiens
Source: Enrichr library DisGeNET
Set type: genes associated with a disease
Resource: https://www.disgenet.org

Genes (17):
CCL5, CCL1, TNF, TLR2, SOAT1, ODC1, CCL2, CXCL8, IL10, IL5, ARG1, IL4, IFNG, WDHD1, IFN1@, IL1B, IL6

Gene list: Diffuse cutaneous leishmaniasis
